Organism: Mus musculus
Source: miEAA, miRPathDB GO Biological process mature

microRNAs (2):
mmu-miR-874-3p mmu-miR-2861

microRNA set: regulation of gene expression epigenetic
